Organism: Rattus norvegicus
Source: Gene Ontology annotations
Aspect: biological process
Evidence codes: ISO sequence orthology

Genes annotated directly (1):
- Arrdc3 (arrestin domain containing 3): acts upstream of or within, ISO

GO term: negative regulation of heat generation
Any process that stops, prevents, or reduces the rate or extent of heat generation.
Identifier: GO:0031651
Synonyms: down regulation of heat generation; down-regulation of heat generation; downregulation of heat generation
Parent terms: is a regulation of heat generation; is a negative regulation of multicellular organismal process
Regulates: negatively regulates heat generation
